Organism: Homo sapiens
Source: miEAA, miRWalk GO mature

microRNAs (9):
hsa-miR-125b-5p, hsa-miR-186-5p, hsa-miR-181b-5p, hsa-miR-26b-5p, hsa-miR-484, hsa-miR-196a-5p, hsa-miR-335-5p, hsa-miR-192-5p, hsa-miR-330-5p

microRNA set: GO0005234 extracellular glutamate gated ion channel activity
